Organism: Drosophila melanogaster
Source: Alliance of Genome Resources curated wild-type expression

Genes expressed here (1):
- Trhn (Tryptophan hydroxylase neuronal): (adult stage, immunohistochemistry) PMID:20177707

Further genes annotated to more specific terms (17):
- dac (dachshund)
- VGlut (Vesicular glutamate transporter)
- Dll (Distal-less)
- DIP-zeta (Dpr-interacting protein zeta)
- vvl (ventral veins lacking)
- DIP-alpha (Dpr-interacting protein alpha)
- AstA (Allatostatin A)
- DIP-theta (Dpr-interacting protein theta)
- DIP-gamma (Dpr-interacting protein gamma)
- ap (apterous)
- ort (ora transientless)
- DIP-epsilon (Dpr-interacting protein epsilon)
- Lim3 (Lim3)
- DIP-delta (Dpr-interacting protein delta)
- hth (homothorax)
- ChAT (Choline acetyltransferase)
- ey (eyeless)

Structure: optic lobe amacrine neuron
Optic lobe intrinsic neuron without defined axons or dendrites, having processes with mixed pre- and post-synapses in approximately the same ratio throughout the cell (Matsliah et al., 2024). Some amacrine cells, such as CT1, have multiple compartmentalized, modular arborizations (Meier and Borst, 2019).
Identifier: FBbt:00005127
Parent terms: is a adult optic lobe intrinsic neuron
Child terms with annotated genes: distal medullary amacrine neuron (13); proximal medullary amacrine neuron (7)
